# RERFLCAI

Organism: Homo sapiens
Source: Harmonizome dataset CCLE Cell Line Gene CNV Profiles
Set type: cell line
Association: gene-cell line associations by copy number variation of gene across cell lines
Measurement: copy number variation by microarray

A immortal human cell line cell that has the characteristics: Japanese lung squamous carcinoma. (Cell Line Ontology, CLO_0050027)

High copy number (637):
PLCL2, RBSN, COL6A4P1, SH3BP5-AS1, TBC1D5, RFTN1, OXNAD1, MRPS25, BTD, METTL6, MIR4270, NR2C2, EAF1, ANKRD28, DAZL, MIR3714, SH3BP5, CAPN7, FGD5-AS1, COLQ, DPH3, HACL1, CCDC174, FGD5, GRIP2,
SLC6A6, XPC, TMEM43, CHCHD4, LSM3, MIR563, ADM, LYVE1, IRAG1-AS1, MIR4485, MTRNR2L8, RNF141, ZBED5, CTR9, SNORD97, EIF4G2, ZBED5-AS1, AMPD3, IRAG1, WEE1, TIMP4, DENND5A, MIR5691, KRT8P41, SCUBE2,
ZNF143, LOC644656, SNORA23, SYN2, LOC440028, IPO7, SWAP70, SBF2-AS1, MIR4790, ARL8B, EDEM1, BHLHE40-AS1, BHLHE40, CNTN4-AS2, TRNT1, CRBN, EGOT, LRRN1, IL5RA, SETMAR, SUMF1, GALNT15, CNTN4, TAMM41, FAM194C,
NCOA7, VGLL4, GALNT18, MIR4299, FGD5P1, TPRXL, RPL32, SNORA7A, CAND2, MKRN2OS, TMEM40, TSEN2, MKRN2, PPARG, WNT7A, HDAC11, NUP210, IQSEC1, FBLN2, HRH1, TMEM41B, SLC6A1-AS1, LINC00606, SLC6A11, ATG7,
ITPR1, SSUH2, DKK3, USP47, MICAL2, CAV3, OXTR, LINC00312, LMCD1, SLC6A1, RAD18, PTH, BMAL1, BTBD10, MIR3976HG, AKAIN1, LINC00667, LINC00526, ZBTB14, EPB41L3, MIR885, SEC13, GHRL, GHRLOS, LINC00852,
TATDN2, SBF2, IRAK2, ATP2B2, COPB1, PSMA1, CYP4F35P, ANKRD20A5P, CALCA, CYP2R1, PDE3B, BRK1, FANCD2OS, LOC401052, EMC3, CIDECP1, FANCD2, LHFPL4, BRPF1, CAMK1, OGG1, CPNE9, ARPC4, TADA3, CRELD1,
JAGN1, PRRT3, PRRT3-AS1, CIDEC, IL17RE, RPUSD3, ARPC4-TTLL3, TTLL3, IL17RC, MTMR14, THUMPD3-AS1, THUMPD3, SETD5, SRGAP3, RRAS2, SPON1, SLC6A5, MC5R, LINC00668, LAMA1, LRRC30, FAR1, PRMT3, LINC00958, RASSF10,
LINC00620, ARHGAP28, IMPA2, LINC01387, MIR4317, GNAL, TMEM200C, MIR3976, CHMP1B, CIDEA, MPPE1, LMCD1-AS1, LOC644669, TEK, REXO6P, SEH1L, PSMG2, PTPN2, CEP192, RNMT, CEP76, MIMS1, MIR4526, LDLRAD4-AS1, MIR5190,
CXADRP3, POTEC, ZNF519, VHL, TUBB6, PRELID3A, AFG3L2, MIR3156-2, LOC100506422, SPIRE1, C9orf72, IFNK, MTCL1, RAB12, ANKRD12, NDUFV2, RAB31, PPP4R1, RALBP1, TWSG1, TXNDC2, APCDD1, NAPG, BMPR2, GRM7,
ROCK1P1, EQTN, MAST4, L3MBTL4, PLAA, LRRC19, C18orf61, THOC1, USP14, IFT74, CHL1, COLEC12, TUSC1, CAAP1, METTL4, CBX3P2, NDC80, EMILIN2, LOC100192426, LOC727896, LPIN2, VAPA, PIEZO2, RAF1, MC2R,
MOB3B, MIR876, LDLRAD4, LINC00470, TYMS, TYMSOS, CLUL1, ADCYAP1, YES1, ANKRD30B, TEAD1, MIR873, NELL1, CETN1, DLGAP1-AS5, DLGAP1-AS3, ENOSF1, MYOM1, SMCHD1, LINC01242, PARVA, PTPRM, MYL12B, MYL12A, DLGAP1-AS1,
TGIF1, ERC2, MIR128-2, DLGAP1, MIR3938, ARPP21, MAP2, UNC80, PTH2R, MYL1, RPE, ACADL, KANSL1L, CFHR1, PIKFYVE, IDH1, IDH1-AS1, PRIM2, HLA-DRB5, MTERF4, PPP1R7, SILC1, HLA-DRB1, CCNYL1, FZD5,
MIR4775, PLEKHM3, CRYGB, CRYGC, CRYGD, CRYGA, LOC100507443, NDUFA10, SNED1, HLA-DRB6, STK25, SEPTIN2, MIR4776-2, MIR4776-1, ANO7, PASK, HDLBP, SOX11, LOC200726, MDH1B, MIR3130-2, MIR3130-1, FASTKD2, CPO, DYTN,
METTL21A, CREB1, BARD1, OR6B2, OR6B3, PRR21, MIR4786, OTOS, COPS9, LOC100130451, FARP2, SCG2, WDFY1, SERPINE2, AP1S3, MRPL44, FAM124B, TBC1D3C, IKZF2, SNORA41, SNORD51, EEF1B2, CMKLR2, ZDBF2, WNT10A,
WNT6, ADAM23, MIR2355, KLF7, MREG, CNTN6, NDUFS1, PECR, INO80D, CUL3, CYP20A1, ICOS, CD28, CTLA4, CYP27A1, PRKAG3, CPS1-IT1, CARF, CXCR1, ABCA12, CNOT9, VWC2L-IT1, OR5L2, GCSHP3, FN1,
RAPH1, ABI2, GPBAR1, AAMP, PNKD, ARPC2, CATIP, TMBIM1, TTLL4, STK36, RNF25, PLCD4, BCS1L, ZNF142, CPS1, OR5D18, OR5L1, OR5D14, LINC00607, MIR26B, VIL1, CTDSP1, SLC11A1, USP37, CXCR2,
ATIC, VWC2L, KCTD18, FZD7, TNNT3, SUMO1, ORC2, NIF3L1, CXCR2P1, RUFY4, NBEAL1, WDR12, OR5D16, BET1L, CIMAP1A, SGO2, MRPL23, KCNQ1DN, MIR675, H19, MRPL23-AS1, KCNQ1OT1, TNNI2, SYT8, AOX1,
CTSD, IFITM10, CASP8, FLACC1, SNORD70, MIR548F2, NRP2, KCNQ1, PPIL3, CLK1, SPATS2L, RIC3, TNS1, LMO1, LOC100507140, BZW1, AOX2P, CD81, TSSC4, TRPM5, TMEM237, ALS2, OR5P3, MIR4298, TUB,
NLRP10, EIF3F, CDKN1C, OR10A6, OR10A3, FAM99A, LSP1, STRADB, TRAK2, SNORD11, SNORD11B, OR5E1P, CASP10, DUSP8, NLRP6, PGGHG, IFITM5, KRTAP5-AS1, KRTAP5-4, KRTAP5-2, KRTAP5-1, RIC8A, LOC283299, SNORA54, CARS1,
PHLDA2, NAP1L4, MRGPRG, MRGPRE, MRGPRG-AS1, NOP58, C11orf21, ASCL2, TSPAN32, MPP4, CDK15, OSBPL5, SIGIRR, PKP3, SLC67A1-AS, SLC67A1, ANO9, IFITM2, RBMXL2, ZNF214, NLRP14, FAM99B, ARFIP2, TIMM10B, OR6A2,
OR2AG1, OR2AG2, OR10A4, OR2D2, OR10A2, DNHD1, RRP8, ILK, TAF10, GVINP1, TPP1, DCHS1, OR10A5, OR52I1, OR52I2, TRIM68, ST18, OR2D3, KRTAP5-6, KRTAP5-5, MRPL17, CFLAR-AS1, NDUFB3, CFLAR, IFITM1,
IFITM3, MAIP1, SATB2-AS1, TYW5, C2orf69, FTCDNL1, SCT, CDHR5, DRD4, OR51G2, OR51G1, PTDSS2, KRTAP5-3, OR52R1, B4GALNT4, OR51F2, OR51F1, BRSK2, SIRT3, OR51T1, OR7E12P, ZNF195, OR51S1, OR51A7, OR52K1,
OR52K2, HPX, ART5, ZNF215, ASCL3, SYT9, HYCC2, DIRC3, CATSPERT, PSMD13, SNORA3B, RPL27A, TRIM66, SNORA3A, OR56B4, RNH1, TRIM21, TOLLIP-DT, MUC2, MUC5B, TOLLIP, RPLP2, CEND1, POLR2L, SLC25A22,
TSPAN4, PNPLA2, CD151, CRACR2B, PIDD1, SNORA52, RASSF7, LRRC56, HRAS, LMNTD2, MIR210HG, MIR210, MUC6, CHID1, AKIP1, AP2A2, C11orf16, SATB2, APBB1, SMPD1, TMEM80, EPS8L2, IRF7, LOC171391, GATD1,
DEAF1, CHRNA10, OR51E2, TMEM9B, NRIP3, ART1, TRIM3, OVCH2, CYB5R2, DENND2B, OLFML1, CNGA4, OR52B2, OR52W1, C11orf42, FHIP1B, OR51D1, C11orf40, OR51E1, STK33, LOC143666, PHRF1, STAT1, TALDO1, NUP98,
OR52M1, CAVIN3, TRPC2, PPFIBP2, NABP1, OR52B4, PGAP2, RHOG, PGAP1, FAM117B, MIR4686, OR56B1

Low copy number (402):
RNU6-69P CDH10 FAM174A CABP7 ADAMTS12 CCNJL JAK2 EIF6 MMP24 MITF STK32A TM9SF4 POFUT1 TSPYL3 PLAGL2 LOC149950 ASXL1 KIF3B MKX PRDM9 SPINK5 PROCR BCL2L1 TPX2 HM13
COX4I2 MYLK2 ID1 MIR3193 FOXS1 HM13-AS1 MCTS2 DEFB124 LINC00028 REM1 DEFB116 DEFB123 DEFB121 DEFB119 DEFB122 DEFB115 DUSP15 IFT88 OR13C5 LOC728739 PRDM4 ASCL4 PWP1 WSCD2 EIF2S2
HMGB3P1 MIR4755 RALY ACSS2 TP53INP2 MAP1LC3A NCOA6 ASIP EDEM2 MIR499A GSS MIR499B MYH7B MIR644A DYNLRB1 TRPC4AP PIGU AHCY TTLL9 PDRG1 CSRP1 TMEM14A AGTPBP1 MIR4737 HEATR6
DEFB118 KEAP1 DHX40 CHCT1 APPBP2 ITCH EP300 MLLT10P1 EPHA3 MIR548O2 PPP1R16B ACTR5 SLC32A1 CA4 SCARNA20 WFDC21P USP32 LOC653653 FRG1BP UCP2 UCP3 DNAJB13 COA4 P4HA3 MRPL48
RNFT1 RPS6KB1 OR2T3 PGM2L1 LOC339568 P2RY6 RELT FAM168A PCMTD2 MIR4729 SMG8 GDPD1 MTMR4 SEPTIN4 PPM1E TEX26 NOL4L FAM182A PLEKHB1 MTVR2 MIR3614 COIL SCPEP1 MIR301A PRR11
MIR454 SKA2 PPME1 RAD51C FGF7P3 TRIM25 RNF126P1 AKAP1 TBC1D3P1-DHX40P1 PCTP TMEM100 TUBD1 C2CD3 ARHGEF17 P2RY2 FCHSD2 PAAF1 PPM1D DGKE C17orf67 COX11 RAB6A NOG PMCHL1 PURPL
PRAMEF11 TEX14 YPEL2 HSF5 TOM1L1 TRIM37 CDH9 TSPOAP1-AS1 MIR4736 MIR142 SUPT4H1 OR4D1 MSX2P1 OR4D2 CUEDC1 MRPS23 DYNLL2 VEZF1 SRSF1 ABTB3 LOC340107 LSP1P3 SFTPA1 LINC02089 KIF2B
NF2 LPO RNF43 EPX MKS1 GUSBP1 MIR21 HNRNPCL1 LOC649330 DCUN1D4 SPATA18 SGCB LRRC66 SRD5A3-AS1 SRD5A3 MPO TSPOAP1 ANKFN1 MAP3K5 LINC00674 TMEM165 XKR7 PRAMEF2 NOS2 USP46
LYRM9 PYY2 PPY2P SLC13A2 RSKR SPAG5-AS1 UNC119 FOXN1 PIGS ALDOC SPAG5 LNX1-AS1 PDCL2 NMU RASL11B CLOCK LGALS9 ERVMER34-1 LINC01618 RPL21P44 NLK KRT18P55 TMEM97 IFT20 TNFAIP1
SARM1 SEBOX VTN MIR4723 VMA12 SLC46A1 SNORD4B TLCD1 NEK8 SNORD42A TRAF4 RNU6-35P MIR4449 DANCR SNORA26 MIR4522 WSB1 CLTC POLDIP2 LNX1-AS2 PTRH2 FIP1L1 CHIC2 MIR451B MIR144
MIR451A MIR4732 ERAL1 RPL23A SNORD4A RAB34 SUPT6H PROCA1 SNORD42B SDF2 PDGFRA BLTP2 CRACD CEP135 SIK3 ARGFXP2 RHOT1 TMEM98 MIR632 C17orf75 RYR3 GSX2 DHRS13 FLOT2 PHF12
FAM185A PPAT PAICS AASDH ARL9 NOA1 POLR2B SPINK2 GGT7 TBC1D3P5 CCL2 CCL11 CCL8 PEX12 SNORD7 SLFN14 PSMD11 CDK5R1 ZNF207 FNDC8 NLE1 RAD51D SLC35G3 UNC45B SLFN12L
KDR CRYBA1 FAM222B PIPOX MYO18A REST EXOC1 BOK-AS1 HOPX CCL7 AA06 SPACA3 GIT1 ABHD15 TP53I13 CORO6 AP2B1 TSPEAR LIG3 ZNF830 CCT6B RAD51L3-RFFL RFFL TMEM132E-DT MYO1D
LYZL6 HEATR9 CCL5 LNX1 SH3GL1P1 SEZ6 LRRC37B SUZ12 RHBDL3 LOC644145 CDH12 GAS2L2 RASL10B MMP28 PGBDF TAF15 ANKRD13B SLFN5 GPATCH2 TMEM132E RDM1 SPMAP2L EEF1DP3 GNG7 MIR423
MIR3184 SLC6A4 NSRP1 BLMH GOSR1 NUFIP2 KDM4C SLFN11 CCL13 CCL1 TMPRSS11E TBC1D29P TMIGD1 CPD MIR4523 IGFBP7 UTP6 COPRS FAM74A4 SLFN12 SH3GL1P2 KSR1 EFCAB5 SLFN13 CRLF3
EYS KIT GREB1L LRRC37BP1 VMP1 SRP72 TAOK1 SCFD2 SEPTIN14P20 IGFBP7-AS1 IQSEC3 NPAS3 SSH2 PRAMEF1 CNTNAP3 BCAS3 POLR2J3 ROCK1 TEFM MIR4733 DPRXP4 ADAP2 ATAD5 CA10 FMN2
RNF135 PRKN
